# PMC9538974-JCB 202111137 TableS3.xlsx-AD16 EX527 Up Genes GO BP-Unnamed 21

Organism: Homo sapiens
Source: Enrichr library Rummagene signatures
Set type: gene sets mined from supplementary tables of open-access papers
Resource: https://rummagene.com/

Labelled up (12):
BCAR1, PLCG1, SRF, CDH5, MDK, DUSP3, PTPRK, PPARA, MSN, NTRK2, MTOR, PTPRU

Study: PMC9538974
